Gene set: ANGPT/TEK Maintains Endothelial Cell Quiescence in Cancer
Species: Homo sapiens
Database: Enrichr library Elsevier Pathway Collection
Set type: genes taking part in a curated pathway
Resource: http://www.transgene.ru/disease-pathways/

Genes (36):
PTPRB GSK3B CASP3 IKBKB MEF2A KLF2 PDPK1 CDH5 NFKBIA HOXC9 TEK DLL4 NFKB2 CXCL8 FOXO1 RELA CASP9 REL CHUK GJA5 TNFAIP3 NFKB1 ZFP36 RBPJ BIRC5
ANGPT2 AKT1 KDR NOS3 TNIP2 PIK3CA PIK3R1 VEGFA ELP1 ANGPT1 CTNNB1
